Phenotype: Flexural lichenification
Species: Homo sapiens
Database: Human Phenotype Ontology gene annotations
Description: Lichenification affecting primarily flexural areas of the skin.
Identifier: HP:0007453
Synonyms: Lichenification in skin folds
Parent terms: is a Lichenification

Genes with this phenotype in their diseases (2):
- KRT10 (keratin 10): ichthyosis, annular epidermolytic 1 (OMIM:607602, 1/2)
- SPINK5 (serine peptidase inhibitor Kazal type 5): Netherton syndrome (OMIM:256500, 2/2)
